trigeminal sensory neuron
Danio rerio, FishEnrichr library Phenotype GeneRIF

Set type: genes linked to the term through PubMed papers that mention both

Genes (11):
- fgf1a (fibroblast growth factor 1a)
- robo2 (roundabout, axon guidance receptor, homolog 2 (Drosophila))
- chrna6 (cholinergic receptor, nicotinic, alpha 6)
- cdh2 (cadherin 2, type 1, N-cadherin (neuronal))
- her4.2 (hairy-related 4, tandem duplicate 2)
- mmp25b (matrix metallopeptidase 25b)
- cxcl12a (C-X-C motif chemokine ligand 12a)
- chrna4b (cholinergic receptor, nicotinic, alpha 4b)
- itga5 (integrin subunit alpha 5)
- ackr3a (atypical chemokine receptor 3a)
- trpv1 (transient receptor potential cation channel, subfamily V, member 1)
